Organism: Homo sapiens
Source: DGIdb

Targets (8):
- BAZ2B (bromodomain adjacent to zinc finger domain 2B): DTC
- EHMT2 (euchromatic histone lysine methyltransferase 2): DTC
- GLS (glutaminase): DTC
- KDM4A (lysine demethylase 4A): DTC
- KMT2A (lysine methyltransferase 2A): DTC
- MEN1 (menin 1): DTC
- PLK1 (polo like kinase 1): DTC
- RAD54L (RAD54 like): DTC

Compound: MMV000704
